Organism: Homo sapiens
Source: Enrichr library Rare Diseases AutoRIF Gene Lists
Set type: genes associated with a disease
Resource: https://amp.pharm.mssm.edu/geneshot/

Genes (17):
BCL2, CYP19A1, GNAS, IGF1, MAP2, MARS1, MIB1, MUC16, OSCAR, PIP, POMC, PRKAR1A, PRL, SCT, SELE, SHBG, SRI

Gene set: Virilizing ovarian tumor
